Organism: Macaca mulatta
Source: Gene Ontology annotations
Aspect: molecular function
Evidence codes: IEA electronic annotation

Genes annotated directly (3):
- ING3 (inhibitor of growth family member 3): enables, IEA
- KAT6A (lysine acetyltransferase 6A): enables, IEA
- KAT7 (lysine acetyltransferase 7): enables, IEA

Genes annotated directly: contributes to, IEA (7):
BRD1, ING4, JADE1, BRPF1, KAT8, BRPF3, MEAF6

GO term: histone H4K8 acetyltransferase activity
Catalysis of the reaction: acetyl-CoA + histone H4 L-lysine (position 8) = CoA + histone H4 N6-acetyl-L-lysine (position 8).
Identifier: GO:0043996
Synonyms: histone acetylase activity (H4-K8 specific); histone acetyltransferase activity (H4-K8 specific); histone lysine N-acetyltransferase activity (H4-K8 specific)
Parent terms: is a histone H4 acetyltransferase activity
